Gene list: Centrilobular Region hepatocyte - Liver
Species: Homo sapiens
Database: Enrichr library HuBMAP ASCTplusB augmented 2022
Set type: marker genes of a cell type
Resource: https://hubmapconsortium.github.io/ccf-asct-reporter/

Genes (102):
ZDHHC6, ANXA7, ADH1B, GDI2, NFATC3, PRKAB2, CYP4F2, COQ8A, CYP2D6, CFHR1, MPC2, CYP2E1, TM9SF2, ESR1, KEAP1, DPYS, C1S, CCL15-CCL14, HADHA, CYP4A11, PYGL, GGCX, C1R, ACAA1, PCCB,
CLPX, UBB, ALDH3A2, MAPK14, SLC2A2, RIPK1, ABCA6, CYP39A1, TMBIM6, USO1, AQP9, STAT5B, MAGI1, ARNT, GCLC, ACADL, ATF6, UGT1A9, FMO5, ALDH2, TTR, CFH, KLHDC2, GLUL, SLC22A1,
CYP3A5, PPARA, TCTA, CYP2A6, CYP2C8, CYP3A4, SLCO1B1, BAAT, NAT2, ABCB11, ORMDL3, LGALS8, CYP2C9, PGM1, CYP2B7P, MTHFD1, UGT2B7, FMO3, CYP2C19, HMGCS2, SLC25A13, HPR, PGRMC1, PLGLA, CYP4A22,
SLC11A2, HDAC6, PIK3R4, ADH1C, SLC22A7, AGXT2, UBE3B, AK3, FBXO7, FOLH1B, UGT1A4, ADH1A, CERT1, LAP3, DUSP3, RBKS, HADH, PSMF1, DAPK1, PDIA5, SLC10A1, GHR, NIT1, NET1, ADH5,
ACOX1, NR1I3
